B7-related protein 1 (B7RP1)
Therapeutic Target Database, clinical trial target

Gene: ICOSLG
Synonyms: KIAA0653; ICOSL; ICOS ligand; CD275; B7related protein 1; B7like protein Gl50; B7RP-1; B7H2; B7-like protein Gl50; B7-H2; B7 homolog 2
Class: Immunoglobulin
Function: Acts as a costimulatory signal for T-cell proliferation and cytokine secretion; induces also B-cell proliferation and differentiation into plasma cells. Could play an important role in mediating local tissue responses to inflammatory conditions, as well as in modulating the secondary immune response by co-stimulating memory T-cell function. Ligand for the T-cell-specific cell surface receptor ICOS.

Drugs by highest clinical status
Phase 2: AMG 557 (modulator); AMG 570
